Organism: Homo sapiens
Source: Harmonizome dataset HPO Gene-Disease Associations
Set type: phenotype
Association: gene-phenotype associations by mapping disease genes to disease phenotypes
Measurement: association by data aggregation

Genes (16):
AMER1, BMPER, COL2A1, EHMT1, FGFR2, FLNB, HDAC4, HRAS, IDS, KIF22, LTBP4, ORC4, PAX3, PRRX1, RAB3GAP2, SOX9

Gene list: tracheomalacia
A tracheal disease characterized by flaccidity of the tracheal support cartilage. (Human Disease Ontology, DOID_0060313)
Link: http://compbio.charite.de/hpoweb/showterm?id=HP:0002779
